AFIMOXIFENE
Homo sapiens, DGIdb

Targets (16):
- ATXN2 (ataxin 2): DTC
- BAZ2B (bromodomain adjacent to zinc finger domain 2B): DTC
- ESR1 (estrogen receptor 1): agonist, inhibitor, modulator; ChEMBL, DTC, GuideToPharmacology, TTD
- ESR2 (estrogen receptor 2): inhibitor, modulator; ChEMBL, GuideToPharmacology
- ESRRG (estrogen related receptor gamma): agonist, inhibitor; ChEMBL, GuideToPharmacology
- FGFR1 (fibroblast growth factor receptor 1): CIViC
- GPER1 (G protein-coupled estrogen receptor 1): agonist; GuideToPharmacology
- IDH1 (isocitrate dehydrogenase (NADP(+)) 1): DTC
- KCNH2 (potassium voltage-gated channel subfamily H member 2): DTC
- KDM4A (lysine demethylase 4A): DTC
- MYC (MYC proto-oncogene, bHLH transcription factor): NCI
- NPSR1 (neuropeptide S receptor 1): DTC
- PLD1 (phospholipase D1): DTC
- RORC (RAR related orphan receptor C): DTC
- RXRA (retinoid X receptor alpha): DTC
- SULT1A2 (sulfotransferase family 1A member 2): PharmGKB
